Organism: Mus musculus
Source: singleCellBase
Tissue: Neurohypophysis

Markers, PMID 31915267 (2):
Pcsk2, Pomc

Markers, PMID 31915267 (3):
Chga, Pcsk2, Scg2

Markers, PMID 31915267 (2):
Pcsk2, Pomc

Markers, PMID 31915267 (3):
Pcsk2, Scg2, Chga

Cell type: Il cells, Neurohypophysis
Papers: Single-Cell Molecular and Cellular Architecture of the Mouse Neurohypophysis
